# Conventional Dendritic Cell Undefined Human

Organism: Homo sapiens
Source: Enrichr library CellMarker 2024
Set type: marker genes of a cell type
Resource: http://bio-bigdata.hrbmu.edu.cn/CellMarker/

Genes (13):
CD14, CD207, TLR2, CLEC7A, FLT3, CD40, PDCD1LG2, THBD, CLEC9A, MRC1, TLR4, LY75, TLR9
